# Nr1h4 (nuclear receptor subfamily 1, group H, member 4)

Organism: Rattus norvegicus
Source: TransmiR v3, literature

Activated microRNAs (2):
- rno-mir-144: PMID 23519696
- rno-mir-451: PMID 23519696
